Organism: Homo sapiens
Source: miEAA, TransmiR Transcription factors precursor

microRNAs (1):
- hsa-mir-155

microRNA set: NFKB3
